olfactory receptor activity (GO:0004984)
Caenorhabditis elegans, WormEnrichr library GO Molecular Function 2018

Set type: genes annotated to a Gene Ontology molecular function

Genes (173):
str-122 str-149 str-144 str-90 srb-18 str-204 str-238 str-163 F10A3.12 str-77 str-93 str-181 str-233 str-261 str-230 str-106 str-228 sra-3 str-168 str-256 str-188 sra-12 Y6E2A.1 str-102 str-115
str-134 str-170 str-160 sra-8 str-263 str-200 str-86 str-187 str-148 str-155 str-205 srb-19 Y37H2C.4 W08G11.5 str-103 str-88 str-245 str-214 str-141 str-165 sra-4 str-92 str-227 C06B3.1 sra-33
str-225 sra-35 str-255 str-217 str-211 str-260 str-82 str-113 str-151 str-198 str-79 C55A1.1 str-87 str-178 str-250 str-158 str-89 str-253 str-123 str-124 sra-1 str-240 str-145 str-146 T06C12.11
str-143 str-196 str-131 str-190 str-229 str-258 str-120 str-220 str-129 str-185 str-78 str-254 str-121 Y9C9A.5 str-84 str-236 str-125 str-172 str-166 str-222 str-109 str-118 str-161 sra-7 str-3
str-111 str-247 str-112 str-206 str-130 str-232 odr-10 str-85 str-209 str-208 str-156 str-164 str-252 str-83 str-162 str-159 str-180 str-119 str-246 sra-10 sra-36 sra-2 sra-9 K05D4.9 str-264
str-116 str-226 str-138 str-150 str-231 str-171 sra-6 str-2 Y45G12C.10 str-174 str-244 str-173 R10E8.5 str-97 str-139 str-140 sra-11 str-257 str-248 str-267 str-94 sra-32 str-182 str-169 str-108
sra-13 str-243 str-81 str-175 C31E10.1 str-221 str-177 sra-34 str-199 str-101 str-207 sra-14 str-135 str-193 str-114 str-153 Y105C5B.8 str-262 str-136 str-96 str-1 str-99 str-249
